Organism: Homo sapiens
Source: Enrichr library Orphanet Augmented 2021
Set type: genes associated with a disease
Resource: http://www.orphadata.org/

Genes (101):
- CENPF (centromere protein F)
- SMC2 (structural maintenance of chromosomes 2)
- NUSAP1 (nucleolar and spindle associated protein 1)
- POLQ (DNA polymerase theta)
- E2F7 (E2F transcription factor 7)
- CKAP2L (cytoskeleton associated protein 2L)
- AURKA (aurora kinase A)
- SKA3 (spindle and kinetochore associated complex subunit 3)
- DDX21 (DExD-box helicase 21)
- CCT6A (chaperonin containing TCP1 subunit 6A)
- ASPM (assembly factor for spindle microtubules)
- WDR43 (WD repeat domain 43)
- KIF14 (kinesin family member 14)
- MASTL (microtubule associated serine/threonine kinase like)
- CSE1L (chromosome segregation 1 like)
- CHEK1 (checkpoint kinase 1)
- KNL1 (kinetochore scaffold 1)
- PTTG1 (PTTG1 regulator of sister chromatid separation, securin)
- NCAPG (non-SMC condensin I complex subunit G)
- ZWILCH (zwilch kinetochore protein)
- ATAD2 (ATPase family AAA domain containing 2)
- PRC1 (protein regulator of cytokinesis 1)
- HJURP (Holliday junction recognition protein)
- CIP2A (cellular inhibitor of PP2A)
- HMMR (hyaluronan mediated motility receptor)
- CDCA2 (cell division cycle associated 2)
- KIF11 (kinesin family member 11)
- RRM1 (ribonucleotide reductase catalytic subunit M1)
- ERCC6L (ERCC excision repair 6 like DNA helicase)
- CCNA2 (cyclin A2)
- CKS2 (CDC28 protein kinase regulatory subunit 2)
- RAD18 (RAD18 E3 ubiquitin protein ligase)
- KIF20A (kinesin family member 20A)
- BUB1B (BUB1 mitotic checkpoint serine/threonine kinase B)
- CDC6 (cell division cycle 6)
- KIF4A (kinesin family member 4A)
- MCM10 (minichromosome maintenance 10 replication initiation factor)
- RAD51AP1 (RAD51 associated protein 1)
- PARPBP (PARP1 binding protein)
- DEPDC1B (DEP domain containing 1B)
- TRIP13 (thyroid hormone receptor interactor 13)
- DIAPH3 (diaphanous related formin 3)
- NDC1 (NDC1 transmembrane nucleoporin)
- FBXO5 (F-box protein 5)
- WDHD1 (WD repeat and HMG-box DNA binding protein 1)
- DBF4 (DBF4-CDC7 kinase regulatory subunit)
- NPM1 (nucleophosmin 1)
- KPNA2 (karyopherin subunit alpha 2)
- BRCA2 (BRCA2 DNA repair associated)
- KIF15 (kinesin family member 15)
- CKAP2 (cytoskeleton associated protein 2)
- KIF18A (kinesin family member 18A)
- RRM2 (ribonucleotide reductase regulatory subunit M2)
- DSCC1 (DNA replication and sister chromatid cohesion 1)
- CENPW (centromere protein W)
- RFC3 (replication factor C subunit 3)
- BUB1 (BUB1 mitotic checkpoint serine/threonine kinase)
- CDC25C (cell division cycle 25C)
- MND1 (meiotic nuclear divisions 1)
- KIF23 (kinesin family member 23)
- POLE2 (DNA polymerase epsilon 2, accessory subunit)
- CENPI (centromere protein I)
- CENPN (centromere protein N)
- HELLS (helicase, lymphoid specific)
- TOP2A (DNA topoisomerase II alpha)
- ECT2 (epithelial cell transforming 2)
- SGO2 (shugoshin 2)
- NUF2 (NUF2 component of NDC80 kinetochore complex)
- KIF20B (kinesin family member 20B)
- CLSPN (claspin)
- TTK (TTK protein kinase)
- STIL (STIL centriolar assembly protein)
- DEPDC1 (DEP domain containing 1)
- CENPE (centromere protein E)
- DLGAP5 (DLG associated protein 5)
- CDKN3 (cyclin dependent kinase inhibitor 3)
- CCNB2 (cyclin B2)
- ARHGAP11A (Rho GTPase activating protein 11A)
- BRIP1 (BRCA1 interacting DNA helicase 1)
- PBK (PDZ binding kinase)
- CDK1 (cyclin dependent kinase 1)
- BRCA1 (BRCA1 DNA repair associated)
- PLK4 (polo like kinase 4)
- RACGAP1 (Rac GTPase activating protein 1)
- SGO1 (shugoshin 1)
- CCT2 (chaperonin containing TCP1 subunit 2)
- EZH2 (enhancer of zeste 2 polycomb repressive complex 2 subunit)
- EXO1 (exonuclease 1)
- NEIL3 (nei like DNA glycosylase 3)
- NEK2 (NIMA related kinase 2)
- FANCI (FA complementation group I)
- TPX2 (TPX2 microtubule nucleation factor)
- NCAPH (non-SMC condensin I complex subunit H)
- SMC4 (structural maintenance of chromosomes 4)
- CENPU (centromere protein U)
- DTL (denticleless E3 ubiquitin protein ligase adapter)
- CEP55 (centrosomal protein 55)
- MELK (maternal embryonic leucine zipper kinase)
- RBBP8 (RB binding protein 8, endonuclease)
- CCT5 (chaperonin containing TCP1 subunit 5)
- CCNB1 (cyclin B1)

Gene list: Jawad syndrome ORPHA:313795
